# wound healing, spreading of epidermal cells

Organism: Bos taurus
Source: Gene Ontology annotations
Aspect: biological process
Evidence codes: IBA biological aspect of ancestor; IEA electronic annotation; ISS sequence or structural similarity

The migration of an epidermal cell along or through a wound gap that contributes to the reestablishment of a continuous epidermis.

Genes annotated directly (2):
- LRG1 (leucine rich alpha-2-glycoprotein 1): involved in, IBA
- PLET1 (placenta expressed transcript 1): involved in, IBA; ISS

Genes annotated directly: involved in, IEA (6):
- ACVRL1 (activin A receptor like type 1)
- ADAM17 (ADAM metallopeptidase domain 17)
- COL5A1 (collagen type V alpha 1 chain)
- HBEGF (heparin binding EGF like growth factor)
- ITGA5 (integrin subunit alpha 5)
- MMP12 (matrix metallopeptidase 12)

Identifier: GO:0035313
Parent terms: is a wound healing, spreading of cells
